Transcription factor: ASCL1 (achaete-scute family bHLH transcription factor 1)
Species: Homo sapiens
Database: ChEA3 tissue library, endocrine glands
Content: genes co-expressed with the factor in samples of this tissue

Co-expressed genes (300):
MMP10, ST8SIA2, RP11-447E20.1, CCNA1, C1orf94, SNCB, DRD2, CHRNA1, LCE1C, HS3ST5, MTNR1B, KCNF1, ADAMTS14, IFNA13, C6orf15, SPON1, IL31, CTD-2195M15.1, TAGLN3, LCE1F, CCDC70, SOX17, AP000619.5, DAB1, OR5BA1P,
EDNRA, CCL11, TNFSF18, AP000647.3, ADAM19, KRT6A, KRTAP4-12, GSX2, CNIH3, XDH, DHRS9, STMN2, IL36B, CCL20, LAMC2, RALA, SPTSSB, ANO4, GALP, GAL, PRSS12, CCDC177, PLAU, MATN3, PMCH,
TMEM151B, KRT18P1, PCDHGA12, C5orf52, ATP12A, LIPK, ENTPD3, PCDHGC5, STEAP1, LUZP6, KPRP, OR7E36P, RP11-53M11.5, AKAP6, XXBAC-BPG170G13.31, CCKAR, PAGE3, ANXA2, TGM4, CYB5R2, PTPRU, NPS, AQP7P2, CNGA3, C2orf72,
PRAMEF2, FOXG1, IGKV1OR-2, MAMDC2, MT1L, PNLIPRP3, AREG, BTC, LORICRIN, AC092570.4, STC1, POC1B-GALNT4, RGMB, ANTXR2, RP3-418A9.3, SPRY2, AQP7P1, NPBWR1, SEC14L2, RP13-122B23.9, SCEL, TRPC7, L1CAM, EPHX4, SERPINB11,
SEMA4B, ABCB4, TRGV5P, CLGN, KRT8P49, SRPX2, LGR5, PANX1, MFGE8, AC093787.1, DGAT2L6, MMP8, PYGB, LARGE1, AKAP12, SPOCD1, ECE1, NPTXR, MMP2, PDHA2, AF228730.8, FGF16, DPYSL3, WLS, MAP4K4,
TNFSF15, RFPL4AP6, COX6CP13, P4HA2, RP11-440D17.6, GJB2, B3GALNT1, LCE1D, LCE1A, PRSS3, NT5E, TUBA1A, TSPAN13, OR13Z1P, C8B, LCE1E, DEFB4A, ZPLD1, PRAMEF8, IL1A, FURIN, ATOSB, CLSTN2, RP11-466G12.2, RP11-416H1.1,
PXDN, DUSP5, RP11-98L5.4, TTC29, SERPINE2, FTH1P27, DDIT4L, RP11-626A5.2, SPOCK1, NPVF, AC073325.2, F2RL1, LCE3D, TNFRSF8, WFDC10B, GLDC, ANGPTL4, PCDHGC3, PLEKHG5, RPL26P34, ENO2, LINGO2, AC138028.1, TACR1, TRAJ23,
ADAMTS1, CDK17, SPMIP10, TGFBI, CUBNP2, RP11-15E1.6, ATP2B4, IL36G, CXCL3, RP11-114H23.3, OR5E1P, IGLCOR22-2, IL1B, RP11-478C6.4, FBXL21P, SRD5A2, INSC, ZNF705G, LACC1, CSF2, AQP7P4, RPL39P, SSTR1, MRAP2, DRC10,
GPR39, SLC35C1, JPH3, RPL12P47, HTR5A, ITGA6, CXCL6, PLCB3, P4HB, NOMO2, NRCAM, CH507-9B2.2, PORCN, UBE2FP1, TREM1, RP11-326A19.5, FRMD5, ENTPD6, AKR1B1, CDC42EP2, MSL3, DGKK, AC012512.1, PSAT1P3, ZNF469,
CDYL2, KRT6B, HEPHL1, CCL7, TMPRSS2, FHOD3, IL37, KRT8P24, GAP43, PFKFB4, NIBAN2, FGF11, S100A10, RP11-27I1.6, GPR55, FST, TUBB3, PITX3, GYS1, TAX1BP3, ZP4, RP11-777B9.5, IFNWP19, SERPINB8, CDH12P4,
DEFB4B, FGFBP1, ANXA6, TNR, RP11-382F24.1, CDKN2B, VSTM2A, CTD-2278I10.6, MGAT4D, FAM25A, CDRT15P14, BRINP2, RP11-236F9.2, COL18A1, CORO2B, INA, MT1XP1, TRHDE, KRT8P22, GALNT2, SEC61A1, TLL2, SUGCT, PRICKLE2, ZNF736P9Y,
GALNT10, FBLIM1, RP11-445O16.2, CTNNA1P1, CDK2AP1, FP325317.1, FTSJ1, MAMLD1, PRSS33, TMEM132E, ULBP2, SIRPA, TMPRSS11D, SERTM1, MT1DP, GLYATL1, TRGV5, CHRNA3, C1RL, MVP, GPN1, NDP, SORCS3, NECTIN1, CTD-2224J9.4
